# MCF10A

Organism: Homo sapiens
Source: Harmonizome dataset Heiser et al., PNAS, 2011 Cell Line Gene Expression Profiles
Set type: cell line
Association: gene-cell line associations by differential expression of gene across cell lines
Measurement: gene expression by microarray

High expression (963):
MON1A, SUCLA2, FABP2, SH2D2A, KIF14, TCOF1, CYP27B1, AASDHPPT, SAA3P, ANGPTL4, TOP1, OR10T2, SLC20A1, WDR27, C8A, HSPA4L, ADAM30, OR4P4, UBL4B, L3MBTL3, PPP2R2A, ZNF692, DAOA, ROBO3, TMEM33,
BMAL1, TNNI2, CSF3, PLD5, DNAJC5B, EVI2B, TNFRSF10B, NUDT15, LYAR, DDX4, EEF1AKMT1, PTK2B, INTS9, AGTR2, CMA1, TRIM7, KRTAP19-4, MT1M, OR6K2, MLKL, CHRNA9, SMCP, OR51L1, AHSA1, L1TD1,
TOR1AIP2, EPYC, ARFRP1, EOMES, KLRC1, PTH, BNC1, ADGRL4, AFM, PLEK, COL4A6, MRPL44, LBR, GEMIN5, RIPPLY2, SLC7A5, ANKZF1, MAT2B, IFRD2, OR6T1, IL13, DUS3L, HOXA9, FAM47B, HOXA5,
AP1S3, MUCL3, SCNN1G, OR2H2, WDFY2, CARS2, EXTL3, CCDC27, SFRP1, PTPRE, C1QA, MTHFD2L, ANPEP, SLC6A15, HSPH1, ANGEL2, CPAP, MFAP5, DEFB127, KPNA3, THOP1, DUSP7, ABCA6, PTPRZ1, SPINK6,
IL1A, TGM4, THAP1, RCBTB1, CDH4, AASS, TRMT6, LONP1, CSMD3, RAC2, TAF5, SYT8, CAVIN2, OR51F1, TNFRSF10A, ANXA13, SERPINA2, PTPRO, TFB2M, AVEN, CLPB, MSH4, DOT1L, RBM26, SLC37A2,
OR9I1, FBN2, DUSP1, NFKB1, GHSR, LRTM1, CCR9, DHX30, BIRC3, CCNA1, EDA2R, PROCR, GTF2E2, EPGN, COPS8, FASTKD1, ESF1, POLR1B, CLPP, MRM1, RAET1E, PLEKHG5, PLA2G4A, MCL1, IFI16,
HES7, ASCC3, ANGPTL7, RHOBTB2, LANCL3, RD3, ABCA10, TAGLN3, HUS1, GJB5, ELOVL6, OR8K5, RNF125, DFFB, OR8B2, ACTL7B, MYC, LARP1, DIS3L, OR5K1, FAS, QTRT1, ALS2CL, HTN1, ADAM2,
FKBP5, IL7, FBXO40, MLX, DEFA5, WASF1, CD3E, CCL20, TGFBRAP1, ZNF683, DHX15, ELK4, PDK4, SAA1, SPRR1B, EIF4E2, KCTD4, SVEP1, TAS2R60, CCBE1, ME2, SLC2A9, HOXA3, SGPP2, SLC12A4,
OGDH, PAQR5, CSNK1G2, DLK2, TIMM13, PLAGL1, ARL6, PBK, PNPLA6, KLHL20, SERPINB8, PFDN2, TSGA13, GABRA2, TRIM35, DOCK5, UCK2, GPR141, KCTD12, OR12D2, SLC16A7, TRAT1, CLTB, PYGB, B9D2,
SAAL1, OVCH1, TBC1D14, TUBA4B, DNAJC11, CFHR5, PTDSS2, SPRR1A, LAMC2, ZBED2, AVPI1, RABGGTA, DGKA, FLRT3, PFKM, TRMT1, TNS4, DIS3, SLC30A1, SLC16A3, SUGT1, CLEC9A, DEPDC1B, NMU, PPID,
OR1N2, SGTA, FYRD1, SPZ1, RNPEP, MC2R, KRT14, PTBP1, INSC, UPP2, TUBA4A, MOCOS, DHX37, HMOX2, RB1, NNMT, WDR74, SCLY, CCNB1, TNFRSF25, TCHP, CAPRIN2, ROS1, INTS7, ADAM21,
RAD50, PCDH12, LTA4H, GALNTL5, UCHL5, IDH3A, S100A2, FDX1, BDKRB1, GEMIN4, HEATR1, OR8J1, BIVM, HBEGF, RAB38, ITGA6, VNN1, DDX10, CCDC51, TCERG1, MT1E, ABCB10, A4GALT, ELP3, CCL1,
SNCA, BTG4, ARHGEF4, KRT12, OSBP2, SOX7, LENG8, CCND2, PLAT, TARBP1, GZMK, KCNK16, HSPA4, GPM6A, DLAT, SLC10A6, QTRT2, RSL1D1, MT1DP, TMPRSS11A, HTR3E, SLCO4A1, NCLN, FASTKD2, MS4A5,
MAFB, ANP32D, MCPH1, MCF2, UCP1, ARHGAP45, PER1, ABLIM3, VSIG1, POFUT3, IL18, LAMB3, KCTD1, RGN, MCTP2, DYNLT2, SERPINI2, BCAN, PTPN13, OSBPL10, KCNIP3, USP28, GNA11, KAAG1, HNRNPA1,
SH2D3A, TUBGCP4, SMTN, SBNO2, ZNF215, EIF1AY, ANGPTL6, PAK3, RAP2A, CAB39, SF3A2, CSN2, PDPN, ARHGEF1, IGFBP6, NPM1, POGLUT2, PPP3CC, FLI1, KRT36, TRPM1, MTFMT, CCDC86, RPUSD4, HPCA,
GNPAT, SEC14L2, GC, ACAT1, DAZAP1, SLC43A3, KRT5, STK17A, GRPEL2, MMP10, SPATA16, SLC3A2, CSNK1G3, NLRP7, PDLIM4, FSHR, ELOA, SPATA18, MIA2, GPM6B, ST8SIA2, FLVCR1, CRH, DDX21, GLRX2,
APBB2, PID1, PLXNA2, TMIGD2, POLR1G, IL20RB, TINAG, THBD, CCNA2, SEMG2, PRKY, IRX4, NLRP3, NPY6RP, SOX15, LRAT, C3AR1, TIPARP, CD70, GNA15, NOLC1, PPP5C, CA13, THG1L, GPBAR1,
TIPE3, HARS1, KIF6, ZNF598, ELOF1, STAMBPL1, SPINT4, GPR87, GJA3, NRIP2, DCUN1D5, PNLIPRP3, KLF5, PNLIP, TIMM17A, MT3, CSTA, TFCP2L1, IL1B, DUOX1, MYBBP1A, POLR3E, PTGES, RGS20, HPS5,
SF1, FSIP1, HS3ST3A1, DSE, ITGB1BP2, MT2A, PTPRC, LIPG, MTMR6, BAIAP2L2, PRSS21, SMAD9, COASY, ASPM, KIF20A, LCE3D, SACM1L, CA6, EPRS1, DTL, CDC25B, PRKX, RPE65, RABGGTB, PRDM10,
ANP32E, POLG, IFITM2, CD1A, TTC16, GADL1, TUBE1, SERPINB13, TGFBI, CADM3, CHCHD4, XKR6, RRP15, KLHL4, REXO1, NRP2, UTP15, KLRC2, MNDA, TAF1A, PLA2G2E, ABCB5, PLK1, CDH16, DDIT4,
TMOD3, SERPINB5, NOC3L, ALDH1L2, XPO7, RAG2, LRRK1, OR4A15, COL17A1, INTS10, DIAPH1, MSR1, FYB1, RRP1B, OR8I2, MTA2, LDLR, NXF1, PKNOX1, DNAJA3, HTRA4, RO60, RPL22L1, PLK3, SLC38A2,
LPIN1, HOXA2, RAB11FIP2, RAB3GAP2, TLCD3A, ZCCHC10, ANGPTL5, PLEK2, TGFBR2, GSTO1, RIN1, FRMD4B, TFB1M, KRT6A, POLR3G, DPP9, KLHL18, CREB5, CKAP2L, TRIM29, RIT2, IRX1, OR2AK2, ADGRG2, LTF,
FSTL3, RNASEH2B, FDFT1, SCARB1, MALT1, PPTC7, OAZ1, TMTC1, RRP12, RNF8, NPM3, OR5L1, CTSC, NOL12, SPAM1, IKZF5, CRNN, POLR3B, BCL11A, RPGR, PRPF4, ANKRD2, TTR, POP1, DHX34,
FGFBP1, MIER2, CRISP1, PDCD2L, CR2, U2AF2, AGXT2, ARSK, HNRNPA2B1, PHC2, CASP1, CAPN6, PRKAG2, DNER, CCL21, KRT6C, SAG, SMARCAD1, SFN, TMEM100, ADRB2, TIMP1, TMEM81, KBTBD8, KLRC3,
MMP28, CDK5R1, GAB3, TUBAL3, RRM2B, OR10X1, ERAS, CSE1L, ACOT11, ADAT2, NAT10, EFNB1, EVC2, NUP98, SHC1, UHRF1, ARV1, GABRA6, MCHR2, TP53I3, KRT17, ARHGEF2, GRIA1, NSMAF, PRMT3,
ACAA2, TPP2, TSR1, KRTAP19-7, HMMR, DPYSL2, GPR61, SLC1A3, SUMO4, OR6V1, TP63, SMAD5, MARVELD1, PCSK1, PTP4A1, FZD3, LTBR, P2RX5, NUP58, FAM81A, PITPNC1, QDPR, XPNPEP2, XRN2, PGM2,
GPR161, MRPL17, DCN, SLC17A2, CCDC141, EGR1, GPR35, OR10G8, ZBTB16, ARSJ, EFHD2, BCS1L, CPNE8, MRPL16, ALKBH8, CRLF3, RBBP5, SLC44A5, EXOC8, SULT1E1, MRPL1, HPCAL1, PUS3, MSLN, CHAC2,
RAP1GDS1, SCFD2, CHIT1, P2RY12, THSD1, LTBP1, SPRR2A, HINT1, PLA2G2F, ARHGEF10, OR2L3, ZDHHC6, SMC4, TRIM63, TMEM154, NT5E, KHDRBS2, CD28, PPARGC1B, WDR55, UGT8, FLRT2, POMP, TAC3, CCNG1,
GFRAL, CYP2C19, MAP2K7, SRM, SPRR4, SLC22A5, ARMC6, CD55, PYGM, PXN, TARDBP, RGS13, ELP1, ALLC, PDZD8, SLC35D1, LAMA3, NUP133, EREG, ANXA3, MUC17, KRT6B, SUCNR1, GUCA1A, ADI1,
TNFRSF6B, SART3, SPINK5, GOLIM4, EXOSC8, ELF1, SH2D4A, CEP135, SLC17A4, RDX, DLEU1, SERGEF, ZPBP, METAP1, UPP1, PHACTR3, PON2, ATG4C, HPCAL4, B4GALT6, CGGBP1, STK24, FAM89A, ADAMDEC1, PPWD1,
FZR1, LHCGR, HDGFL1, GOT1, RNF175, SQLE, IGLV6-57, DOHH, TNFAIP8, NT5C1B, MYCT1, NDFIP2, AMPD3, B3GNT5, CD79A, KRT81, DYRK3, NOM1, FRMD1, DSG2, LY6K, ZC3H12C, ELAVL1, CPNE7, RRM1,
APOBEC2, SMARCA5, PKP2, ZC3HC1, CENPE, MDFI, WDR12, CAMK1G, CEP164, C7, OR5T3, ENG, ELAVL3, LYZL6, UPF1, MT1G, SMYD2, IK, MPZL1, LEF1, DIXDC1, ZNF335, CEP250, LGTN, SORBS3,
XPO4, SULT2A1, ACSL4, OSBPL3, UCHL3, CD48, TBXT, ALKBH2, FTMT, KRT10, RANBP3, SPARCL1, CCM2, ECE2, OR5A2, RIC8A, TAC1, SLC26A2, CRTAM, KLRG1, MBD1, SETDB2, SPART, PRPF38B, EPHA2,
TYR, HRAS, ALG9, RARS1, MT1B, CCDC38, POLR3D, SLC39A8, ZNF202, CFAP251, BIN3, DDX59, SLC39A13, CRHR2, OR1A1, PIM2, HTR1E, SSRP1, RAD52, MAP3K5, PAQR3, ANKRD13B, CSMD2, LTV1, PTS,
PPP2CA, HIPK4, ITCH, FSCN1, PCDH15, PPP2R1B, GRPEL1, TMEM105, GIMAP7, PNKP, COPS2, TRPM5, OR9K2, CUL1, ADRB3, WDR4, HIVEP2, NFXL1, TNFRSF10D, ZNF770, METTL3, RLBP1, MCC, FXN, KLHL17,
ABCB8, MOS, GIMAP5, MAP3K4, ENTHD1, NPFF, NETO2, CD320, UBE2F, OR51D1, MT1A, TIMD4, ZDHHC8, LST1, IMMP2L, MYT1L, SPOCK3, SCN3A, TIMM44, RETN, CCDC63, SKI, NCAPG, HNRNPR, DCTN6,
FARSA, GLIPR1L1, LCE1E, CASR, LARS1, PPP1R2C, IRF3, PLXNB1, LRIG3, PHLDA1, PLP2, DGKH, ABCG5, ESCO2, RNASE11, SLC7A13, EIF3G, MTMR2, ATP10D, COX10, TM7SF3, GPR15, ADSS2, SNX5, H2BC18,
NSDHL, RBBP8, NLE1, SH3RF2, EIF3M, ID1, NUP62CL, WDR75, KIF21A, GABRB2, NUP43, ADAT3, POMT2, PBOV1, POLR1H, NUDCD1, ZNF195, SIRPA, TMEM78, MATN4, GHRHR, HSPB9, EGFR, MTHFD1L, PI4K2A,
CASP4, PURG, PSEN2, PTPRG, ECHDC1, PUM3, CDCA7L, SPTLC3, SLC1A7, ARPC5, RPA4, GSTP1, MICALL1

Low expression (1138):
SLC44A2, EP300, MAPK3, SMCR5, MIF4GD, GPR83, HDAC5, CAMK2G, ATP8B1, DRC10, HMOX1, WIPI1, CD37, FBXO36, SERTAD3, ING2, KRTAP20-2, MAGEB18, PIGQ, CNIH3, GOLGA2, TIGD3, ZNF771, GLB1L, ABHD4,
YPEL5, CYP2C9, RHBDF1, TMEM54, H6PD, ZER1, ZNF646, MCEE, HMGCL, OR56A1, KRT31, SPSB2, RWDD3, ZNF26, RGS3, GPRASP1, DAD1, SLC25A42, KRTAP5-9, PRNT, VMA22, CARHSP1, CRYBA4, LCMT1, BLVRB,
DGCR6L, DGCR6, TOM1, PSG6, RGL2, ZNF140, CYB5D2, ALKBH7, PURB, OPN1SW, DNAJB2, ZNF594, B3GNT8, ARID5B, GOLGB1, ZNF70, HDAC11, BCOR, GFPT1, KLHDC2, TAF9B, VGLL4, SSBP3, LRRC27, GSTZ1,
TMED6, SLC35H1, COMT, IDH2, TEAD3, QPRT, HSCB, MOAP1, CYP2E1, TBL1X, PXMP2, RTL6, SLC25A35, AGBL5, SCAMP5, PBLD, IGLV1-51, BNIP3L, BABAM2, ZNF705A, LAIR2, ZNF768, SLC66A3, OR6S1, SNTA1,
ATP6AP1, IDI2, PSAP, CXCL9, GALK1, HSPA12B, ALG10B, GPR107, EEIG1, MLF1, TAAR6, ZNF358, ZNF181, FRMD4A, SPIC, SYNGR2, ASPSCR1, STX5, PRM2, GCA, FIBP, PAQR4, GAA, ZFAND3, TRAPPC6A,
LACRT, LYG1, ZNF302, DYNC1H1, PCCB, ARMCX6, SLC25A2, DHRS12, SSX1, SLC26A11, SV2B, FAM3A, KATNIP, PABIR1, ATP5MC2, IQCC, PRMT8, KCNJ2, P2RX4, KRTAP4-12, KRT35, TACR2, IGLV3-27, NR0B1, OR9G4,
RAB4B, ZNF641, OR4K5, GPR82, ZNF222, DNAJC4, RDH12, STON1, STX19, ZNRF1, ZNF329, SEZ6L2, OCM, SYP, TTC19, NMRAL1, MTHFR, USP30, PYCR1, KRTAP19-1, NECTIN2, KLHL25, OR7E5P, NIPSNAP1, IGLV5-45,
HSFX1, PXT1, STARD5, KRTAP4-5, STAT2, SPRYD4, MAP3K8, TTC21A, WDR31, XAGE5, PDZRN4, LDLRAD1, ABCD1, GUSBP1, SLC25A29, LIN7B, FAM135B, PLD3, DRC9, WFS1, GPR21, TNFRSF13C, SLC25A16, RFLNA, TMPRSS13,
HTR1D, RAB33B, NQO2, SLC2A11, SVBP, TMEM185A, FAM120AOS, TAS2R41, PEPD, SIGLEC7, TMEM134, WASHC3, KLHL26, GBA1, GDF9, C9, USP49, ORAI2, ARMCX3, MEF2B, FAM81B, OR7E91P, OPHN1, SLC27A1, LOH12CR2,
ZNF557, FAHD2B, PTPRS, ZNF76, SPATA7, FAHD2A, DIP2C, GALC, SLC25A45, SLC24A2, PNMA2, ZNF32, RNF213, IPMK, PSKH1, OR5B12, HINT2, KLHL22, IQCK, APOBEC3B, HOXC10, GBGT1, H1-0, GNPTG, OSR2,
RIT1, RFNG, SSX6P, ZNF263, RAB15, CCPG1, PTPRJ, CLN3, USP54, HEXA, FLOT1, OR2M7, MECP2, NSF, ALDH6A1, KRTAP12-2, LRRC37A3, AKR1A1, RASL10A, HEXD, APOBEC3A, GTF2IRD2, FAM50A, STK16, ZMYM3,
MAP4K2, CLDN14, SPATA20, MTCH1, DNMT3B, NGRN, LRRC37A, COX7A2L, LILRA6, CITED2, PRAMEF11, OR8G1, MRTFB, SYCE2, TEDDM1, KLC4, TTLL1, NUDT3, TMEM31, MED9, PDE9A, ALG10, SLC39A11, ZNF223, ITFG1,
ZNF292, TOB2, SNAI1, TMC6, TCTA, KCTD2, TP53BP1, KRTAP3-3, PDK3, CIB2, ZXDA, C8G, POLD4, PEMT, SYNGR1, SPACA3, MAGEB16, DHRS7C, CBX7, TSPAN9, BIRC7, HSPA1L, MTMR3, LNX1, NCOR2,
RARA, AKR7A2, SPIRE2, MACROD1, ATP7A, EBF4, NAGK, TMEM141, PMS2P2, GAN, KRTAP5-6, CUL7, COPE, ACVR1B, GOLGA1, KRTAP5-5, LRRC37A2, NR2E3, STX3, GAGE1, NFE2, SUMF1, SLC29A4, CASP12, PRKAB1,
PRRT2, KCNJ4, ZNF155, H2BC5, ZNF84, ABHD14B, CEACAM3, ATP6V1G1, GNS, ATXN1, YIF1B, LRRC20, LZTS2, ASB11, SBK1, ENPP4, ARHGEF10L, NT5M, IDS, FKBP11, NCOA2, GSN, EPB41L1, ZFYVE19, CCS,
CRYM, NCOA1, CHD2, DUSP8, AGRP, ZNF606, RPP25, RAB25, CCDC40, CATSPER2P1, ZNF436, FAM120B, CADM4, FANK1, KCTD11, FOXN4, RABAC1, MC5R, MAPK8IP1, ZNF514, MLF2, VASN, SPINK7, OR52A4P, OR7A17,
DZIP3, MYSM1, DMAC2L, NPPB, CDK2AP2, CTDSP2, PER3, AKR7A3, SORT1, FRMPD1, KRTAP13-2, OCEL1, TRAM2, DIRAS1, ZNF629, SFT2D3, BRWD1, FBXO10, TIGD7, IGLV4-69, ZMIZ1, LRG1, RAB40A, SLC2A8, GPRC5D,
ZXDB, VTI1B, LRRC26, ZSWIM3, PABIR3, KRTAP19-2, TRGV11, ATP2A1, PDK2, PCDHGA1, OLFML1, TMEM87A, ARRB1, PGLS, TRPV1, TRAK2, SLC22A17, SLC8A2, LDAF1, RAP1GAP, FBXO32, TOX4, OR8G2P, TAS2R14, RETREG2,
PPY, NBEA, HTATSF1, ZNF638, TMEM127, CD63, TPPP2, BCKDHA, SCAPER, CBX6, DNAL1, ZMAT5, MED12, SSR4, PIP4P1, ZFPL1, PLPP2, PRR13, ZBTB4, FAM234A, RNF24, NOTCH3, MMUT, PLA2G1B, KCNMB4,
CAPN5, TGOLN2, SDSL, CLDN4, ANKRD9, METRNL, NRSN1, NUCB2, ZNF274, IKZF4, TRPC2, IRX6, IGLV11-55, NXT2, PHF1, SELENON, RNF181, IFI6, ASB6, KLK12, ZNF160, OR52B4, ARSH, CAMTA1, MRO,
SERINC4, ZNF563, SFTPA2, NRSN2, BLTP1, USP11, ZNF230, GAGE13, PDIK1L, TAS2R7, ZNF781, WDR25, GPX4, TCF25, CHST1, PBX1, LTBP3, PPP4C, SLC16A11, ADSS1, MORN1, CD164, CTHRC1, SMPD1, CCRL2,
BAGE2, RHOQ, NCBP2L, TMEM69, PCDHB13, TSLIG3C, PPP1R2, TCEA2, SURF1, LYZL2, RAB13, ZFTRAF1, CEP70, ACOX1, ANKRD12, FAM74A4, DNPEP, PPM1H, PIK3R3, NDUFB11, ZNF700, STARD10, ZP3, ADGRL1, SPINK4,
MAGEA12, BCL9, TDH, DUSP29, GPR19, OR10H2, ORMDL3, YPEL3, LRRC39, ASPNAT, CHST6, TEF, CDKL5, THBS3, ALDOA, PRY, ATP9A, OR7E125P, SOCS1, SPDYC, MED29, AMOT, LRRC8B, SERTAD4, PSG8,
OR4F15, PCDHB4, COQ4, RNASE4, UCK1, BPHL, PAH, SNAPC5, MAGEA4, KCNJ11, KRT80, TMEM63B, EFNA1, KRABD2, RALGDS, LMCD1, GRK6, TTC9, ITLN1, PRAMEF10, SOSTDC1, XKR9, KRT8P12, DHX58, LRSAM1,
CRELD1, PLP1, RCAN2, SHROOM4, COX6A1, PRIMA1, RNF166, PLXND1, RBP5, AGBL2, YIPF1, CCL4, DAGLA, FUBP3, ADGRG1, EFNA2, TMEM25, USP20, ELF2, GAMT, TBC1D10A, TP53I11, CCDC57, DDAH1, ISG20,
OR52E6, ID2, ACRBP, CRISPLD2, ZBTB26, PTOV1, SYT7, FUCA1, DAP, NEURL2, FGF10, BRPF3, TPM1, ETNK2, RHOB, MAGED2, SOX4, KRTAP21-2, ALAD, MFSD11, VPS13B, CGN, RBM12B, PACS1, SMUG1,
ZNF418, CHRNB4, CETN2, IGSF5, DYNLL2, CYB561D1, GLB1, ZNF550, HMG20B, OR5D3, SEMA4G, HGF, ZNF347, ZNF709, MAGEE1, SETX, WBP1, ZNF713, CXXC5, TMEM53, CAPZA3, TKFC, FLCN, CFD, TBL1Y,
ARHGEF19, GPRC5B, NR1D2, ZNF16, FARP2, TRIP4, RALGPS1, ZFYVE26, MOSPD1, MYF5, PLEKHM1, TM9SF1, SLC24A1, MAN2B2, LSM14B, TTYH1, GTF2IRD2B, PHKG2, NRXN3, IQCH, METTL27, SLC35B2, KCTD13, PRSS27, MUC8,
PLCD1, FBXL12, BRAF, PBXIP1, ATG16L2, PLA2G10, CHKA, RSAD2, FUT9, PHC3, IFNA17, TSHZ3, ZFAND6, AGBL1, SEC61B, GABARAP, CHRM3, ZNF226, ALDH4A1, TMEM44, COQ6, TAS2R9, PLK2, TENT5C, KCNA7,
PCDHB5, NLGN2, CEP350, KRTAP20-1, STRA13, CCL5, TAPBP, IFT70B, BSCL2, ZNF444, RTN2, AGA, WNT7B, ACOT6, DCP2, IL17RC, COL1A1, EHD3, SNX22, TMEM116, CCT6B, CREBBP, ARPC4, NEDD8, EEIG2,
CAPNS1, LIN7A, ZNF766, TP53I13, DEFB1, KRT34, PPIL6, COQ5, ZDHHC11, ALMS1, LRRC4C, MAP3K1, ZBTB20, FRS2, REEP6, HERC1, GET1, RABL2A, CYB561, ABCA1, ZNF217, SMCR8, MMAB, AKTIP, MAN2B1,
TAS2R4, YPEL1, HSF5, VN1R4, OR4A5, EIF2AK3, TMEM86A, ROGDI, HTR1F, SIGLEC6, NRN1L, OR1D2, OBSL1, EFNA3, ULK1, DIP2A, PLEKHH3, CLDN10, MEX3B, SDS, NDUFB4, TMED3, LGMN, PSKH2, RHBDD2,
PPP1R7, FMO9P, FAM106A, RASSF4, GCNT2, TAOK1, IGLV9-49, RAB19, TEP1, YPEL2, VPS18, DIPK1B, ZNF707, KRTAP9-2, CD27, RHBDD3, SRR, ATP6AP2, ELF3, APBB1, SENP7, BSDC1, RAB11FIP1, MPP2, PFKL,
PTPRF, TDRKH, KRTAP5-2, LSM3, LACTB2, C1QTNF6, KIAA0513, OVOL1, LCOR, TMEM132A, KRTAP4-4, ZFHX2, MAN1B1, BIRC6, SERPINA11, UBL4A, RABGAP1, OR10R2, ZSWIM7, MTCP1, MXD3, IFNB1, NRM, ADAM22, OGG1,
PTP4A3, ACOT2, OR52N4, TLE3, ZBTB46, TESMIN, IGHG4, ZBTB34, PMS2, PRPSAP1, PCDH19, SRL, TAF1, SLC35F4, BMP4, PPARD, HLTF, OR4N2, MACROD2, FRMPD3, DHX40, NEU1, TCEAL1, FAM117A, OR52K2,
SMAD6, SCRN2, MARCHF2, ICOSLG, RAMAC, KAZALD1, KIAA0319L, RNF11, HDHD3, CRY2, STOX1, VPS8, ZNF789, HIVEP1, GRIK1, VN1R1, PLPP3, ZNF284, MARCKSL1, PLA2G4B, UPK1A, ZNF225, FIGLA, ERBB2, SERHL,
PRMT2, SYCP2, MAGEB10, ONECUT2, MLNR, ZNF56P, CANT1, BTF3L4, RUFY2, TMC4, TMEM50B, DOP1B, RBKS, E4F1, ZNF442, GNRH1, SEPTIN3, AHRR, DKK2, PIK3IP1, IFNA21, EAPP, IL11RA, SOX9, LIMD2,
TTC3, ZNF704, SLC67A1, ZNF417, IGLV5-37, ARHGEF17, MGP, KNCN, FZD4, CRISP3, A4GNT, RAB40B, OR51B5, TTC28, EMD, PLEKHF2, IGLV8-61, ZNF763, MPPE1, NCKAP1L, PNMA6B, FBXL14, MAB21L1, PACS2, ANKRD36,
ETFRF1, SUSD4, CHD6, TTLL13, BCAM, HSFY1, ZNF174, HYDIN, TRIM45, ZSCAN2, ZNF793, NAALADL1, SEPTIN5, POFUT2, IFITM1, TBC1D17, TLE6, CSAG1, PNPLA7, CDKN2A, APEX1, UBL3, MAP3K15, ZNF558, NHSL3,
UBE2A, ACBD7, GIMAP2, SRD5A1, LRRC55, PBX4, RNF183, RHPN2, DMPK, OSGIN1, IQCJ, OR52E8, ATP6V1C2, SLC5A11, TEX28P1, TIMM17B, EGFL7, DEFB115, MCF2L, GRAMD1C, XRN1, HSD11B1L, CAMK1D, SOAT2, ARL6IP4,
GJA9, FMNL3, ATP5PD, RCOR2, NDUFB1, ZBTB37, OR4B1, BARD1, SLC35A3, BMP8A, KIF26B, ZNF486, ZNF253, OR51Q1, ZNF625, ZNF613, SHANK2, ZNF208, EMP2, FBXO27, ABCB9, WNT5B, IDH3G, ABCA3, EEF1A2,
DAPK2, OAZ2, CGRRF1, ZMYM5, PLPP5, TGM3, SPAG8, ISG15, SLC16A10, CLEC7A, HTR2A, NRBF2, TOM1L2, TBC1D16, ATP1A3, MAGEA2, DNM1, MUCL1, GPR132, PEX11A, IL3, RABL2B, KCNMB3, ZNF177, TPH1,
FCN2, ANKRD30B, ZNF461, ZIC5, METTL6, RET, SLC6A16, FOXR2, ISCA2, JCAD, CAND2, SLC67A2, SLC9A5, CPAMD8, ZNF665, GPR174, CNR1, NAGLU, NDRG4, APLP1, B3GNT6, WHR1, TOX3, HP, MATN2,
NUDT17, NT5C2, ZBTB7C, COL18A1, TP53INP2, PXDNL, GLIS2, EFHD1, DTNBP1, FMO4, SAMD11, COLEC12, POLR3GL, OR2A25, SLC2A10, TTYH2, KRTAP13-4, TSPYL5, GEM, CALHM4, ALDH3B2, TRIM62, PLA2G4C, QRICH2, SEMA6B,
ATPAF1, PARP9, FBLN2, VTCN1, ST3GAL1, MX1, ZIK1, ENTPD1, AGMAT, SLC24A3, ZNF229, ARHGEF6, EFS, GYG2, KRT23, PCDHB8, BMP7, CYP2C8, NIBAN1, RHOBTB1, MAP1A, ZNF439, ACOT4, IGFBP5, KLHL10,
ZNF404, OASL, AXIN2, SLC40A1, ALPK3, HSP90B2P, TRPV6, RPS6KA6, IGKV1D-42, CACNG4, SARM1, ALDH2, SLC9A2
